# sulfate transmembrane transport

Organism: Pseudomonas aeruginosa PAO1
Source: Gene Ontology annotations
Aspect: biological process
Evidence codes: IBA biological aspect of ancestor; IEA electronic annotation

The directed movement of sulfate across a membrane.

Genes annotated directly (1):
- cysA (sulfate.thiosulfate ABC transporter ATP-binding protein CysA): involved in, IEA; IBA

Genes annotated directly: involved in, IEA (7):
- cysW (sulfate transporter CysW)
- PA5376 (ABC transporter ATP-binding protein)
- PA0846 (sulfate transporter CysZ)
- sbp (sulfate-binding protein)
- cysT (sulfate transporter CysT)
- cysP (sulfate ABC transporter substrate-binding protein)
- PA2563 (sulfate transporter)

Identifier: GO:1902358
Synonyms: sulphate transport
Parent terms: is a inorganic anion transport; is a transmembrane transport; is a sulfur compound transport
